# negative regulation of keratinocyte apoptotic process

Organism: Mus musculus
Source: Gene Ontology annotations
Aspect: biological process
Evidence codes: IEA electronic annotation; ISO sequence orthology; NAS non-traceable author statement

Any process that stops, prevents or reduces the frequency, rate or extent of keratinocyte apoptotic process.

Genes annotated directly (2):
- Serpinb13 (serine (or cysteine) peptidase inhibitor, clade B (ovalbumin), member 13): involved in, IEA; ISO
- Trim32 (tripartite motif-containing 32): involved in, NAS PMID:16816390

Identifier: GO:1902173
Synonyms: down regulation of keratinocyte apoptotic process; down-regulation of keratinocyte apoptotic process; downregulation of keratinocyte apoptotic process
Parent terms: is a regulation of keratinocyte apoptotic process; is a negative regulation of epithelial cell apoptotic process
Regulates: negatively regulates keratinocyte apoptotic process
